PMC6527683-41467 2019 9773 MOESM5 ESM.xlsx-Supplementary Dataset 2-Supplementary Dataset 2 Predicted Regulatory Effects Of Genes GW Bcells R2 0 5 MASTL
Homo sapiens, Enrichr library Rummagene kinases

Study: PMC6527683
Set type: gene sets mined from supplementary tables of open-access papers
Resource: https://rummagene.com/

Genes (459):
ABCB9, ACAD10, ACP2, ACTN1, ACTRT3, ADCY3, ADO, AFF1, AGAP2, AHI1, ALCAM, ALDH2, ALDOA, ALPK2, AMN, ANAPC1, ANKRD55, ANP32B, ARHGAP31, ARHGEF25, ARL6IP4, ARRDC2, ASF1A, ATXN1, ATXN2,
AVIL, B4GALNT1, BACH2, BAD, BANF1, BATF, BATF3, BCAS1, BCL10, BCL6, BCL9L, BRAP, BSDC1, C3, CACNA1I, CACNA1S, CALCA, CAMK2G, CAPSL, CARD11, CATSPERZ, CAVIN1, CBLB, CCDC88B, CCNE2,
CCR4, CD200R1, CD200R1L, CD28, CD37, CD40, CD48, CD5, CD5L, CD6, CD69, CD70, CD80, CD86, CDHR3, CDK4, CENPO, CEP85L, CHRNA9, CHST12, CISD2, CKS1B, CLCN6, CLEC16A, CLEC2D,
CLTB, CLTC, CMC1, COPB1, CPSF1, CSF2RB, CST6, CTDSP2, CTLA4, CTSH, CUX2, CXCR4, CXCR5, CXXC4, CYP24A1, CYP27B1, CYP2R1, DAB2, DARS1, DDAH1, DDB2, DDX6, DEXI, DHRS11, DIPK1A,
DKKL1, DLEU7, DNM2, DOC2A, DPAGT1, DPH5, DPY19L4, DRAP1, DYNLRB2, EAF2, EEF1AKMT3, EFCAB3, EFEMP2, EIF1AD, EIF3B, ELMO1, ENTHD1, EOMES, EPPK1, EPS15L1, ERG, ESPN, ESRRA, ETS1, EVI5,
EXOC6, EXTL2, FAM167B, FAM184A, FAM76B, FBXO48, FCRL1, FCRL2, FCRL3, FCRL5, FLAD1, FLVCR2, FNDC1, FOSL1, FOXP1, FRMD6, FUCA2, GALC, GATA3, GDPD3, GFI1, GGA3, GGNBP2, GLB1, GNG2,
GNPDA1, GOLGB1, GPR65, GRAP2, GRB2, GRB7, GRINA, GSDMA, HAAO, HBS1L, HECTD4, HHEX, HSD17B4, IDE, IFI30, IFITM2, IFITM3, IGSF23, IKZF1, IKZF3, IL12A, IL15RA, IL20RA, IL22RA2, IL2RA,
IL7R, ILDR1, INAVA, INSC, INTS8, IQCB1, IQCJ-SCHIP1, IQGAP1, IRF5, IRF8, ITSN2, JADE2, JAK1, JAZF1, KASH5, KCNH8, KCNK10, KCP, KCTD13, KCTD20, KEAP1, KIAA1549, KIF11, KIF21B, KLF2,
KLHDC7B, KMT5A, KPNB1, KRABD3, KRT222, LBH, LCK, LCLAT1, LDLR, LEF1, LENEP, LIMK2, LITAF, LMAN2, LPP, LRRC31, LRRC34, LRRC3C, LRRIQ4, LTBR, LY86, MADD, MAF, MAF1, MALT1,
MANBA, MAP3K14, MAPK1, MAPK3, MAST3, MCM9, MECOM, MED24, MERTK, METTL1, MIF4GD, MLX, MMEL1, MPHOSPH9, MPV17L2, MRM1, MRPS7, MTF2, MTRFR, MXD3, MYB, MYBPC3, MYNN, MYO19, NAA25,
NAMPT, NANS, NCAPH2, NCF4, NCOA1, NCOA5, NDFIP1, NDNF, NDUFAF6, NGRN, NIPAL1, NLRC5, NPEPPS, NPPA, NPPB, NR1D1, NR1H3, NSL1, OGFOD2, OLIG3, ORMDL3, OS9, PARP10, PBXIP1, PDE3B,
PDE4A, PDE4C, PEX2, PFDN4, PHETA1, PHEX, PHGDH, PHLDB1, PIGW, PIK3R2, PITPNM2, PKIA, PLAU, PLCB3, PLEC, PLEK, PLXNC1, POGLUT1, POU5F1, POU5F1B, PPA2, PPM1F, PPP4C, PRDX5, PRM1,
PRM2, PRR5L, PRXL2B, PSMA1, PSMC3, PTGER4, PTPN11, PTPRK, PTRH2, PTRHD1, PUS10, PVR, PXT1, PYGO2, RAB3A, RAD51B, RAPH1, RASA2, RASGRF1, RBM17, RCOR1, REL, RGS1, RGS14, RGS21,
RHOH, RILPL2, RMI2, RMND5B, RNFT1, RPL24, RPL5, RPL6, RPS6KA4, RPS6KB1, RRAS2, RREB1, RSPH3, RUNX3, S1PR1, S1PR5, SANBR, SART1, SATB1, SBNO1, SCNN1A, SCO2, SCRIB, SCRN2, SDK1,
SENP7, SESN3, SH2B3, SHC1, SLAMF1, SLAMF6, SLAMF7, SLC12A5, SLC25A19, SLC30A7, SLC34A1, SLC39A13, SLC6A16, SLC9B1, SLC9B2, SMARCA4, SNX32, SOCS1, SOX8, SP110, SP140, SP140L, SPATC1, SPEF2, SPI1,
SPON1, SPRED2, SPRY4, SRSF3, STAT3, STK38, SYDE2, SYF2, SYPL1, TAF15, TAF3, TAGAP, TBKBP1, TBX21, TBX6, TCF7, TEAD2, TEC, TENT4A, TET2, THEMIS, THRA, THSD7B, TIMMDC1, TLCD3B,
TM9SF2, TMED9, TMEM39A, TMEM87B, TMEM94, TNFAIP8, TNFRSF14, TNFRSF1A, TNFRSF25, TNFSF14, TNIP3, TNP2, TNPO3, TOP3B, TOX2, TP53INP1, TRAF3, TRAFD1, TRIM14, TRIM71, TRMT112, TRPM4, TSEN54, TSFM, TSGA10IP,
TTC34, TUBD1, TXK, TYMP, UBASH3B, UBE2D3, UPK2, VANGL2, VCAM1, VCL, VDAC1, VEGFB, VMP1, WWOX, YPEL1, YPEL3, ZBTB11, ZBTB38, ZBTB7B, ZBTB8B, ZC3HAV1, ZC3HAV1L, ZFP36L1, ZFP36L2, ZGPAT,
ZMIZ1, ZNF365, ZNF438, ZNF532, ZNF697, ZNF746, ZNHIT3, ZPBP2, ZPLD1
